Transcription factor: SP140L (SP140 like nuclear body protein)
Species: Homo sapiens
Database: ChEA3 tissue library, heart
Content: genes co-expressed with the factor in samples of this tissue

Co-expressed genes (300):
TCFL5, TMEM138, KDM1B, VDR, NUPR1, SDCCAG8, C1orf216, SLC16A2, SLC17A5, HERPUD2, NAAA, MANSC1, GSG1, FRMPD1, ABC7-42404400C24.1, ATF6B, ST7L, AP1G1, CASP8, EPHA5, CC2D1A, SLC51A, POLN, AP1S3, NOS2P3,
THADA, ZFP64, ADARB1, NAV3, MRI1, SGK3, LY75-CD302, GMIP, MAP1LC3C, IFT20, TTLL7, DYNC2LI1, ZNF419, PSTPIP1, SMCR8, SWSAP1, MPZL3, PRELID3A, GALK2, TYW5, PRKD3, ARSK, NIBAN3, ZNF556, SLC7A14,
RNF212, SIPA1L3, NFKBIB, TRPV4, TRIM66, ANKMY1, MROH8, TULP2, ZCWPW2, IL7R, IKBKE, BRPF1, ARHGEF28, AP003068.18, CFAP74, RPS6KA5, MS4A4E, ACBD7, NTRK3, PSG6, STK38, RIMKLBP2, FAM111A, KB-1980E6.2, CYB561A3,
GSDMA, ACAP2, GCNT3, HMGB1P8, KRT18P59, TAOK2, RP3-499B10.3, RNASE10, ACER3, RP11-820K3.3, PPP6C, TDRD12, SPATA21, TTPA, CCL28, LRTOMT, RAET1K, SLC27A5, RP13-130D24.1, CCDC125, RP11-270M14.1, SLC9A4, ACTG1P9, AK7, ELAPOR1,
RP11-402K9.1, AC083899.1, PSD4, PNPLA1, RPS11P6, CLLU1, AMDHD1, ETF1P2, FAM9B, ANKRD36BP2, ARFGAP3, SLC26A8, FRMPD2B, AC008686.1, DISP1, C4orf36, RPL21P135, GPN2, PSMD12, PDILT, RP11-1016B18.1, RP11-331G2.6, ARHGAP42P4, GFRAL, SHC1P2,
ZNF439, CNBD2, CD70, GAPDHP20, KLK10, PATE1, USP9YP3, RP11-98P2.1, SLC25A38P1, CKAP2P1, PPP1R26P2, SCML4, TP53AIP1, FCGR3B, MUC20P1, RPSAP5, ZNF33CP, UBASH3A, OR14C36, TEX101, RP11-160H12.3, SLC6A11, RP11-294C11.8, DDX6P2, AC009518.2,
OR7D1P, RP11-28O3.1, SIGLEC21P, RP11-15H7.2, KRTAP5-5, RP11-72M10.8, OR11H6, OPN1MW, SPATA31C1, AC007551.2, KRT76, AGGF1P3, PKMP5, CXCL16, DUX4L19, RP11-386I23.1, KCNV2, DEF6, MMP8, GALR1, HSP90AA2P, SLC35E3, TNRC18P3, IL1R2, RPSAP69,
RAET1E, NABP2, UPP2, SULT1C4, CHIAP2, SLC38A11, LAX1, EMC4, ABCC2, UGT1A10, SEC14L6, RP11-334E6.2, KRT8P11, CATSPERG, CPB2, OTOG, TSSK1A, C12orf76, EVPL, SDR42E1, GNG3, CACNA1B, TNFRSF9, INIP, TREM1,
FAM90A24, MAP3K15, PLEKHH2, PCDHA9, CIROZ, RP11-52B19.10, MZB1, MDS2, CLCN2, KCNAB3, PLD6, OTOA, SPC25, P2RX3, RIMS1, RP11-526A4.1, STAR, KLF2P4, GCM1, TRIQK, BMP8B, LIMK1, STAP2, CFAP46, ATP10B,
CCDC136, FUT3, CDH15, SANBR, PLEKHD1, MYO7A, TGFA, GIMAP2, TAF8, MAGIX, VRK2, RGS8, RP11-345J4.3, SQOR, KCNC2, TSPAN19, PROSER3, USP54, MPPED1, YRDC, INPP5F, RP11-347C12.3, ABCA8, DLGAP1, SGO2,
TMEM68, EEF1A1P4, USP33, CD101, ADH4, MTBP, KRT15, ZNF585A, KCNJ10, UGGT2, SCPEP1, NME6, RP11-212P7.1, CDO1, C16orf95, SLC39A13, ZNF440, C16orf89, EYS, PRDM7, TMEM191C, ZNF566, REXO1L1P, SMOX, FBXO24,
APOBEC3G, NEK2, RP11-586D19.1, CEP76, RELB, NT5DC3, MUC13, CACNA1A, ZNF583, B3GALT1, DCDC1, DSTYK, ZNF677, CINP, TENM1, ZBTB40, MGMT, ASB7, CTD-3105H18.18, RAP1GAP, TWIST1, VTI1A, ZFR2, ZNF765, MEGF9
